Compounds and their targets, Probes & Drugs
Organism: Homo sapiens

PD180673: DRD2 (cellular pActivity 6.05); HTR2C (cellular pActivity 6.57); HTR2A (cellular pActivity 8.58)
PD180251: DRD2 (cellular pActivity 6.13); DRD1 (cellular pActivity 5.12)
PD090667: DRD2 (cellular pActivity 6.14); HTR7 (cellular pActivity 6.75); HTR1A (cellular pActivity 8.49)
PD090701: DRD2 (cellular pActivity 6.14); HTR7 (cellular pActivity 8.24); HTR1A (cellular pActivity 6.97)
PD133372: DRD2 (cellular pActivity 6.2)
PD181495: DRD2 (cellular pActivity 6.2); HTR1A (cellular pActivity 6.34)
PD089285: DRD2 (cellular pActivity 6.24)
PD133359: DRD2 (cellular pActivity 6.26)
PD-152255: DRD2 (cellular pActivity 6.29); DRD3 (cellular pActivity 8.0)
PD181509: DRD2 (cellular pActivity 6.31)
PD241915: DRD2 (cellular pActivity 6.31); DRD3 (cellular pActivity 7.46)
PD217416: DRD2 (cellular pActivity 6.32); HTR1A (cellular pActivity 7.37)
PD241794: DRD2 (cellular pActivity 6.4); DRD3 (cellular pActivity 7.6)
PD179161: DRD2 (cellular pActivity 6.48); DRD1 (cellular pActivity 5.28)
PD133357: DRD2 (cellular pActivity 6.51)
PD216839: DRD2 (cellular pActivity 6.51); MAOA (cellular pActivity 4.8)
PD133232: DRD2 (cellular pActivity 6.52); DRD3 (cellular pActivity 7.32); DRD4 (cellular pActivity 7.23)
ICX5609011: DRD2 (cellular pActivity 6.59); DRD3 (cellular pActivity 6.71); DRD4 (biochemical pActivity 8.44; cellular pActivity 8.28)
PD133364: DRD2 (cellular pActivity 6.61)
D-210: DRD2 (cellular pActivity 6.61); DRD3 (cellular pActivity 8.15)
PD133370: DRD2 (cellular pActivity 6.62)
PD089291: DRD2 (cellular pActivity 6.65)
PD133378: DRD2 (cellular pActivity 6.71)
YM 43611: DRD2 (cellular pActivity 6.72); DRD3 (cellular pActivity 7.22); DRD4 (cellular pActivity 8.25)
D-190: DRD2 (cellular pActivity 6.72); DRD3 (cellular pActivity 7.39)
PD243012: DRD2 (cellular pActivity 6.75); DRD3 (cellular pActivity 8.0)
PD180947: DRD2 (cellular pActivity 6.92); DRD3 (cellular pActivity 6.55); DRD4 (biochemical pActivity 8.1; cellular pActivity 8.1)
ICX5600028: DRD2 (cellular pActivity 6.93); DRD3 (cellular pActivity 7.25); DRD4 (cellular pActivity 9.1)
PD089293: DRD2 (cellular pActivity 7.0)
PD243422: DRD2 (cellular pActivity 7.0); DRD3 (cellular pActivity 8.64)
PD053153: DRD2 (cellular pActivity 7.01)
PD090661: DRD2 (cellular pActivity 7.02); HTR7 (cellular pActivity 7.38); HTR1A (cellular pActivity 8.97)
PD092082: DRD2 (cellular pActivity 7.04); DRD1 (cellular pActivity 5.58)
(R)-5-Hydroxy-DPAT hydrobromide: DRD2 (cellular pActivity 7.15); DRD4 (cellular pActivity 6.74); DRD3 (cellular pActivity 7.12)
PD133344: DRD2 (cellular pActivity 7.16)
PD090685: DRD2 (cellular pActivity 7.19); HTR7 (cellular pActivity 7.46); HTR1A (cellular pActivity 8.09)
PD241504: DRD2 (cellular pActivity 7.2); DRD3 (cellular pActivity 7.44)
PD133374: DRD2 (cellular pActivity 7.26)
S-33084: DRD2 (cellular pActivity 7.3); DRD3 (cellular pActivity 9.2)
(S)-BM 14190: DRD2 (cellular pActivity 7.31); ADRB1 (cellular pActivity 9.68); ADRB2 (cellular pActivity 10.5)
